ZNF527 (zinc finger protein 527)
Homo sapiens, ChEA3 tissue library, urinary

Content: genes co-expressed with the factor in samples of this tissue

Co-expressed genes (300):
SCLT1 AP4S1 LANCL3 SNX29P2 HNRNPA1P54 ZNF568 ZNF483 ZNF774 CEP43 LRCH3 PTGIR RPS6KA5 ZNF8 GPALPP1 METTL8 MTO1 GK5 RNFT2 PCDHB1 ZNF268 HINFP SCAI SANBR ELMOD3 SAG
ZNF835 OPRD1 ZNF829 ZNF793 ZNF26 XPNPEP3 ZNF546 CFAP107 ZBTB8B SLC25A16 ZNF70 ZNF674 MYCBPAP GPR82 ZNF273 ANKS1B SLC24A4 HELB CTCFL USP8 KCNA7 HACE1 ZNF470 PDE12 ZNF283
ZNF430 RP11-111M22.2 DGKB KIR3DX1 CACNB4 TCF23 ZNF169 TCEANC2 NPFFR1 E2F3P2 SLC4A5 ST18 MYLK3 STRC ZNF234 GOSR1 MOGAT3 UBXN2A ZNF549 CSPG4P12 TAF8 CYP1A2 OR7D2 KCNB1 FAM221A
ZNF570 ZNF891 SLC25A45 C2orf81 MAPKAPK5 SLC27A5 ORC4 KIF6 ZNF347 FAM227A ORC6 TMEM236 RP11-307A17.2 ALG9 SFT2D2 PCDHGA8 WTIP AGBL1 TCEANC MMS22L CA5B LYRM7 TTC7B LRRTM4 ZNF37BP
ELF2 ZCCHC8 PGBD4 KCTD19 C5AR2 RP11-169L17.3 KIAA1210 CIMIP5 TADA2A ZNF382 KIAA1328 CNR2 GALR1 MPLKIP ZBTB3 RAD51D DNAH2 ZFP14 SMYD4 INPP5B CRLF3 HERC4 ADGRD2 CLN5 PLEKHD1
CCR4 CRYBB2P1 CACNG8 PIAS2 ABHD18 PAAF1 RP11-386I23.1 RP11-44F14.1 CCL16 ZCCHC4 WDR31 ZNF506 YAF2 ZNF99 NEK5 AFG2A CFAP97D1 SLC60A2 CYB5R5 FUT2 RBM28 ZNF765 RP11-586D19.1 NIBAN3 C12orf76
STK3 FRRS1L METTL21A PXMP4 COLEC12 ZNF556 C8orf34 KCNMB1 ZNF519 ZKSCAN3 BCAS4 CA6 NLRP12 P2RX5-TAX1BP3 SLC35A3 MYH7B RILPL2 ZNF714 MRPS17P1 FBXL18 PPP5D1P ZNF264 TLCD2 VPS53 CRX
ZNF200 HOOK3 DNAJC24 GOLGA6L22 RILPL1 AGO3 OLA1P3 ICA1L PTGES3L N4BP2L2 ATP6V0A2 CTD-3006G17.2 OTUD6A CNDP1 PTCD2 ARL17B CTD-2521M24.4 ATXN2 ZNF490 A1BG ABHD1 NWD1 CEACAM8 WDR97 SCLY
CTRC C3orf62 MS4A10 GFOD2 NOPCHAP1 CEP112 CLK3 SLC26A8 CEP89 BEND2 ZFP82 RNF115 FTO TVP23C PCDHA9 SLAMF7 PRLHR FBXO48 MRNIP ETFBKMT MORN3 DRAXIN ZNF557 GRM6 EFCAB11
RPAP2 SMG1P7 DGKE TTC16 CCDC38 DMBT1L1 CNKSR3 RP11-15G8.1 ZNF426 ZNF843 ZBTB25 BNIP3P28 C1orf167 RP1-217P22.2 ZNF850 ZC3H12D SCRG1 AARD CBFA2T2 ASB18 SSTR2 TSLIG3C TUBGCP4 MLANA SCAND2P
SPN ZNF429 CASP16P MEIOC DNAL1 RP11-74M13.4 ZNF665 SVOP CCDC125 TMEM67 LINC02210 ZNF225 NOS2P3 CARF SUZ12P1 CCDC27 ZNF431 XRCC2 IL12RB1 POLN RP11-286N22.8 RP11-10O17.1 PSMG4 USP17L15 TRMT10B
TFAP4 ZNF726 PLEKHM3 RPLP0P2 EFCAB5 CSF2RA CIBAR1P2 ZNF562 RP11-270M14.1 USHBP1 TRIM72 KPNA5 HYKK PCSK7 TMEM182 RP11-58E21.1 KIAA2012 ATP1A4 MCF2L2 RP1-34L19.1 LRRC74B KLRD1 CATSPER2 ARSG GLB1L3
